Twist2 (twist basic helix-loop-helix transcription factor 2) (part 3 of 5)
Mus musculus, UniBind robust binding sites

Method: ChIP-seq peaks with a well-placed motif match, within 1000 bases of a transcription start site; from most of the collection's experiments

Genes with a site, most supported first, continued:
Mir5616, ENSMUSG00000064798, ENSMUSG00000106221, Gm13070, H6pd, Mir34a, Gm37795, Rere, Tnfrsf9, Phf13, Klhl21, Gm9768, Plekhg5, Espn, Acot7, ENSMUSG00000098385, Hes3, Gm13645, Dffb, Cep104, Tnfrsf14, Pex10, Faap20, Nadk, Tmem240,
1500002C15Rik, Vwa1, Mrpl20, Ccnl2, Mxra8, Mxra8os, Dvl1, ENSMUSG00000096174, Ube2j2, Tnfrsf4, Gm16008, 9430015G10Rik, Plekhn1, Cdk6, Krit1, Ankib1, Akap9, Cdk14, Steap4, ENSMUSG00000105068, Rundc3b, Abcb1b, Gm5106, Abcb4, Crot,
ENSMUSG00000099209, Gm37153, Dmtf1, Elapor2, Gm15734, Sema3d, Sema3a, Gm43519, Pclo, Sema3c, Gnai1, Magi2, 4921504A21Rik, Gm29254, Lrrc17, Armc10, Fbxl13, Gm16112, Gm43110, A930003O13Rik, Lhfpl3, ENSMUSG00000106269, Kmt2e, 5031425E22Rik, ENSMUSG00000088359,
Gm43566, Pus7, Nup42, ENSMUSG00000086729, ENSMUSG00000086769, Abcb8, Cdk5, Slc4a2, Fastk, Tmub1, ENSMUSG00000105858, Agap3, ENSMUSG00000104190, Asb10, Abcf2, Chpf2, Smarcd3, Nub1, Gm26648, ENSMUSG00000089475, Rheb, Prkag2os2, Prkag2, Gm19088, ENSMUSG00000088842,
Kmt2c, 1700096K18Rik, Gm43141, 4930584F24Rik, Dpp6, Paxip1, Gm26608, Insig1, Shh, 9530036O11Rik, Nom1, Garem2, 3110082J24Rik, ENSMUSG00000087258, Tmem214, Gm43808, Agbl5, Ost4, Emilin1, Abhd1, Slc5a6, Atraid, Mpv17, Eif2b4, Snx17,
Zfp513, Nrbp1, Gm9970, Ift172, Gm43660, AI839979, Gm43809, Rbks, Babam2, Gm10463, Fosl2, Gm43852, Pisd, Ctbp1, ENSMUSG00000097271, Tmem129, Tacc3, Nsd2, Mxd4, Gm15513, Tnip2, Gm22847, Slc75a1, Nop14, Grk4,
Rgs12, Hgfac, Dok7, Lrpap1, 4930478P22Rik, Psapl1, Mir7689, Tbc1d14, Gm40318, Mrfap1, Wfs1, Evc, Evc2, Stk32b, Gm20052, Zbtb49, Lyar, Slc2a9, Nkx3-2, Gm42552, Gm43020, Gm42462, Cd38, Gm16015, Gm43505,
Gm42750, Gm43303, D5Ertd615e, Gm42413, Qdpr, Gm43092, Gm43427, Gm43426, C130083M11Rik, Sod3, Ccdc149, 8030423F21Rik, Pi4k2b, ENSMUSG00000077696, ENSMUSG00000106808, Rbpj, Gm17977, Rell1, Pgm2, Tbc1d1, Gm43837, ENSMUSG00000118495, Tlr6, Fam114a1, Mir574,
Klhl5, Gm43552, Smim14, ENSMUSG00000107195, Ube2k, N4bp2, ENSMUSG00000106978, Gm42646, Gm43769, Gm43323, Gm43343, ENSMUSG00000082420, Limch1, ENSMUSG00000085363, Atp8a1, Gm5108, Atp10d, Cnga1, Nipal1, Slain2, ENSMUSG00000052154, Dcun1d4, Sgcb, Gm43799, 1700019F05Rik,
Usp46, ENSMUSG00000106735, Rasl11b, Gm18593, ENSMUSG00000107061, Srd5a3, Tmem165, Clock, Gm7467, Ppat, Paics, Hopx, ENSMUSG00000087541, Polr2b, Noa1, Gm34728, ENSMUSG00000107232, Adgrl3, Gm43594, Cenpc1, Uba6, Ythdc1, Rufy3, Gm43086, Ereg,
Gm19610, Areg, Btc, Parm1, 1700063O14Rik, ENSMUSG00000096726, Thap6, Rchy1, ENSMUSG00000088102, G3bp2, ENSMUSG00000088949, Uso1, U90926, Ppef2, ENSMUSG00000060183, Gm2673, Scarb2, Shroom3, Septin11, Gm43173, Ccng2, Cnot6l, Bmp2k, Gm9484, Gm2861,
Antxr2, Gm42759, Prdm8, ENSMUSG00000045238, Fgf5, ENSMUSG00000104545, Gm11111, Vamp9, Hnrnpdl, Coq2, Wdfy3, ENSMUSG00000106492, Arhgap24, Slc10a6, Gm43333, Sparcl1, ENSMUSG00000097877, Spp1, Gm42793, Pkd2, Gm43855, Gbp8, Gbp9, Gbp11, Gm26519,
Lrrc8b, Gm26692, ENSMUSG00000105421, Gfi1, ENSMUSG00000090030, Ccdc18, Tmed5, Slc49a3, Tmem175, Gak, Zfp1007, ENSMUSG00000072762, A430073D23Rik, Gm15446, Gm35315, Plcxd1, Zfp605, Chfr, Fbrsl1, Gm42596, A630023P12Rik, Galnt9, Ep400, Gm15559, Gm26897,
Cryba4, Crybb1, Gm43759, ENSMUSG00000106191, Sart3, Iscu, Tmem119, ENSMUSG00000065320, Gm42797, Ssh1, Myo1h, Mmab, Mvk, Tchp, Ankrd13a, 4930515G01Rik, Gm57857, Cabp1, Rnf10, Coq5, Dynll1, ENSMUSG00000086368, Triap1, Gatc, ENSMUSG00000107353,
ENSMUSG00000081282, ENSMUSG00000086849, Rab35, 1110006O24Rik, Bicdl1, Pebp1, Vsig10, ENSMUSG00000072688, Wsb2, ENSMUSG00000086847, Rbm19, Gm10390, Plbd2, Drc10, Tpcn1, Oas1e, Gm42930, Hectd4, Naa25, Acad10, Brap, Gm43571, Mir7031, Sh2b3, ENSMUSG00000104872,
Ccdc63, Gm42748, Fam216a, Gpn3, Gm15846, Atp2a2, P2rx4, Gm44574, Orai1, ENSMUSG00000106555, Tmem120b, Rhof, Gm38102, Cfap251, ENSMUSG00000087336, Lrrc43, Clip1, Gm42651, Gm43797, Denr, Gm43661, Abcb9, Ogfod2, ENSMUSG00000085433, Cdk2ap1,
Tmed2, Ncor2, ENSMUSG00000104932, Ubc, Gm10382, Bri3bp, Gm40330, Gm43474, Sfswap, ENSMUSG00000104873, Sumf2, Phkg1, Nupr2, Gusb, Asl, Crcp, ENSMUSG00000107216, Rabgef1, Auts2, Gm43483, Castor2, Gm15627, Gtf2i, Clip2, Gm42884,
Mir7228, ENSMUSG00000072573, Limk1, ENSMUSG00000107322, Gm50473, Stx1a, Mlxipl, Tbl2, Baz1b, Hip1, Gm43091, Tmem120a, Hspb1, Ywhag, Upk3bl, Polr2j, Alkbh4, Orai2, Sh2b2, Cux1, ENSMUSG00000092402, Ift22, Fis1, Vgf, Serpine1,
Srrt, Ephb4, Epo, Gnb2, ENSMUSG00000090873, Mospd3, ENSMUSG00000105408, Pcolce, Fbxo24, Lrch4, Spacdr, ENSMUSG00000106435, Cyp3a13, Mir25, Mir106b, Mir93, Ap4m1, Mcm7, Cnpy4, Taf6, ENSMUSG00000084469, Lamtor4, Zfp157, Gm42815, Zfp68,
Pdgfa, 6330403L08Rik, Dnaaf5, Sun1, ENSMUSG00000106127, Get4, Adap1, Cox19, Gpr146, ENSMUSG00000095016, Chlsn, Micall2, Mir7037, Gm43704, Gm43195, Mad1l1, Snx8, Chst12, Grifin, Lfng, Gm43703, Foxk1, Radil, ENSMUSG00000104978, ENSMUSG00000097559,
Actb, Gm43378, Zdhhc4, ENSMUSG00000089889, Grid2ip, Fam220a, Smim10l3, ENSMUSG00000091351, Ccz1, Arpc1a, Arpc1b, Zfp655, Rnf6, Cdk8, Usp12, ENSMUSG00000104845, Rasl11a, Lnx2, Polr1d, D5Ertd605e, Pan3, Pomp, Slc7a1, Gm15409, ENSMUSG00000108207,
Gm15406, Gm42787, Gm43152, Medag, Gm43150, Tex26, Gm15997, Hsph1, ENSMUSG00000106674, B3glct, Brca2, Pds5b, Stard13, ENSMUSG00000097321, ENSMUSG00000054622, Gm42906, Gm43129, Bet1, Gm37883, Sgce, Pon3, Asb4, Pdk4, Gm44094, Sdhaf3,
Gm26774, Tac1, C1galt1, Mios, Rpa3, Umad1, Gm45062, Coxfa4, Phf14, Thsd7a, Smim30, Foxp2, Mdfic, D830026I12Rik, Cav2, Cav1, Met, St7, Gm42852, Gm15593, ENSMUSG00000106874, Tspan12, Gm30270, ENSMUSG00000106871, Cped1,
Gm22267, Gpr37, ENSMUSG00000043340, Gm42547, Zfp800, Arf5, Snd1, Garin1b, Atp6v1f, Tnpo3, Tspan33, Gm13717, Strip2, Mir96, Mir183, Ube2h, 1700095J07Rik, ENSMUSG00000086854, ENSMUSG00000086542, Lncpint, Gm13833, ENSMUSG00000104030, Gm37728, 2210408F21Rik, Gm43800,
Gm14532, Gm13848, Gm43154, Chchd3, Exoc4, Slc35b4, Akr1b1, Akr1b8, Cald1, Agbl3, Cyren, Fam180a, Gm23231, D630045J12Rik, Zc3hav1l, Luc7l2, Hipk2, Tbxas1, Parp12, 4930599N23Rik, Slc37a3, Mkrn1, Gm10244, Dennd2a, Tmem178b,
Ssbp1, Mgam, Gm38294, Trbv3, Trbv12-1, Trbv12-2, Trbv12-3, Trbv31, Ephb6, Fam131b, Zyx, Gm44284, 2010310C07Rik, Epha1, Tcaf2, Tcaf1, Gm17472, Nobox, Ezh2, Zfp398, Zfp282, Zfp777, ENSMUSG00000092928, Zfp862-ps, Repin1,
Gm44965, Zfp775, Tmem176a, Tmem176b, Ccdc126, Pals2, Gsdme, Osbpl3, ENSMUSG00000108236, Nfe2l3, ENSMUSG00000108145, ENSMUSG00000085412, Hoxa1, Hotairm1, ENSMUSG00000098537, ENSMUSG00000098536, ENSMUSG00000098749, ENSMUSG00000099068, Hoxa6, Hoxa7, Hoxa9, ENSMUSG00000086427, ENSMUSG00000081872, Tril, Gm16499,
ENSMUSG00000086946, Scrn1, Fkbp14, Mturn, Gm28402, Znrf2, Ghrhr, 6430584L05Rik, Lsm5, Ppm1k, Herc6, Lancl2, Vopp1, Gm25726, Abcg2, Herc3, 2610300M13Rik, E230016M11Rik, Gadd45a, Rpia, Rpl34-ps1, Thnsl2, Chmp3, ENSMUSG00000107406, Polr1a,
Ptcd3, Gm26628, Atoh8, Tmem150a, Vamp5, Vamp8, Mat2a, Particl, Capg, Retsat, Elmod3, Suclg1, Gm44145, Hk2, Gm32591, Loxl3, Pcgf1, ENSMUSG00000079511, Ccdc142, Rtkn, Dctn1, Gm43890, Tet3, B230319C09Rik, Stambp,
Vax2os, ENSMUSG00000098591, Vax2, ENSMUSG00000098848, Zfp638, ENSMUSG00000107926, Cyp26b1, Sfxn5, Cct7, Pradc1, Alms1, Nat8b-ps, 4930553P18Rik, Add2, Gm44089, A430078I02Rik, 1600020E01Rik, Mxd1, Snrnp27, Aak1, 2610306M01Rik, Gm44091, Gm44417, Gm44418, Antxr1,
Gm44414, Rab7, Gata2, Gm43999, Mcm2, Vmn1r45, Gm44105, Gm44002, Wnt7a, ENSMUSG00000108804, ENSMUSG00000097693, 1810044D09Rik, Gm45217, Prickle2, Gm15737, ENSMUSG00000045095, ENSMUSG00000107435, Slc25a26, Gm44100, Kbtbd8, ENSMUSG00000085413, Nup50l, Arl6ip5, Lmod3, Foxp1,
ENSMUSG00000088699, Gm20696, Eif4e3, 1700049E22Rik, ENSMUSG00000079224, Gm44108, Gxylt2, Ppp4r2, Pdzrn3, Gm44169, Itpr1, Bhlhe40, 0610040F04Rik, Edem1, Mtmr14, Cpne9, Brpf1, Gm43935, Emc3, Fancd2, Gm43912, Sec13, Hrh1, Atg7, Tamm41,
Gm44157, Mir7660, Rpl32, Snora7a, Mbd4, Ift122, H1f8, Tmcc1, ENSMUSG00000092625, Zfand4, Alox5, ENSMUSG00000108038, Cxcl12, ENSMUSG00000107434, 6820426E19Rik, Zfp239, ENSMUSG00000042087, Csgalnact2, Zfp9, Ankrd26, Cacna1c, Lrtm2, Wnt5b, Gm44317, Kdm5a,
Il17ra, Gm44124, Cecr2, Bcl2l13, Gm44260, Gm44014, Gm44148, M6pr, 1700063H04Rik, Mfap5, Gm16557, Gm16556, Gm5112, Necap1, Pex5, C1rl, ENSMUSG00000107552, C1ra, Spsb2, Tpi1, ENSMUSG00000055818, Mlf2, Cops7a, ENSMUSG00000065765, Zfp384,
Lpar5, Mir7045, Iffo1, Gapdh, Mrpl51, Ncapd2, Tapbpl, Mir8113, Ltbr, Tnfrsf1a, ENSMUSG00000101191, Cd9, ENSMUSG00000101162, Rad51ap1, Ferry3, Gm43636, ENSMUSG00000106843, Tspan9, Gm44056, Tead4, Gm44190, Rhno1, Gm44371, Foxm1, Itfg2,
Fkbp4, Gm10069, Gm44000, Clec2d, 2310001H17Rik, Gm47861, Tmem52b, Gm44448, Borcs5, ENSMUSG00000108196, Dusp16, Gpr19, 2810454H06Rik, Emp1, Atf7ip, Gm44140, H2aj, ENSMUSG00000105415, Smco3, Gm44069, Art4, Erp27, Plekha5, Gys2, 5330439B14Rik,
Cmas, Gm31108, Gm15499, Lmntd1, Rassf8, ENSMUSG00000085658, Gm43909, Sspn, Gm44086, Itpr2, ENSMUSG00000107964, Klhl42, Ccdc91, ENSMUSG00000072660, Ergic2, 4732416N19Rik, Gm17216, Gm15763, Gm15779, Gm15780, Resf1, Bicd1, Myadm, Cacng7, Gm44151,
Gm44920, Tsen34, Mboat7, Ttyh1, Cdc42ep5, Rdh13, Tnnt1, Gm15873, Dnaaf3, Il11, Isoc2b, Zfp628, Ssc5d, Sbk2, Zfp524, Fiz1, Gm44973, Zfp444, Gm45069, Zfp28, Gm16306, Smim17, Peg3, Usp29, ENSMUSG00000098657,
Gm22649, Gm44586, Zfp773, ENSMUSG00000098900, ENSMUSG00000110105, Clcn4, Mir5620, 2900092C05Rik, ENSMUSG00000109724, Zfp110, 1810019N24Rik, Trim28, Kptn, Gm45409, Ccdc9, Bbc3, Gm45508, Ceacam-ps1, Slc1a5, Dact3, 9330104G04Rik, Gng8, ENSMUSG00000108671, Ppp5c, Mypop,
Irf2bp1, Dmpk, Mir3100, Six5, Qpctl, Snrpd2, Eml2, Opa3, Gm25134, Ppm1n, Rtn2, Ercc1, Gm23099, Gemin7, Clasrp, Tomm40, Nectin2, Zfp109, Zfp93, Zfp61, Zfp94, Smg9, ENSMUSG00000108360, Zfp428, Gm53033,
Irgq, Pinlyp, Xrcc1, Rps19, Rabac1, Cic, Pafah1b3, Megf8, Lipe, 4732471J01Rik, Bckdha, Exosc5, B9d2, ENSMUSG00000108415, Rab4b, Snrpa, Actmap, Sertad3, Sertad1, Prx, Hipk4, 2310022A10Rik, Akt2, Map3k10, Zfp607b,
Zfp780b, Dll3, Supt5, Plekhg2, Pak4, Mrps12, Sars2, Rinl, Hnrnpl, Gm44702, Gm44699, Map4k1, Eif3k, Ppp1r14a, Zfp84, Zfp568, Zfp14, Zfp382, Capns1, Gm26810, 1700020L13Rik, Wdr62, Tyrobp, ENSMUSG00000109467, Prodh2,
Proser3, Kmt2b, Mir3569, Etv2, Tmem147, Tmem147os, Gapdhs, Gm29439, Lgi4, Scn1b, Gm10640, Gramd1a, Uba2, Gpi1, Gm12758, ENSMUSG00000086526, Garre1, Gm44837, Kctd15, Gm12781, Gm12756, Pepd, ENSMUSG00000108575, ENSMUSG00000097509, Nudt19,
Ankrd27, Dpy19l3, Zfp507, E130304I02Rik, Gm38285, Gm37452, Gm30684, Pop4, Gm28453, Gm33989, AI987944, Gm17102, AW146154, Gm20449, 2610021A01Rik, Zfp141, Zfp715, Etfb, Etfbl, Zfp175, ENSMUSG00000108322, Emc10, Garin5a, Nr1h2, Atf5,
ENSMUSG00000074141, Nup62, Akt1s1, Tbc1d17, Ptov1, Fuz, Irf3, Scaf1, Fcgrt, Rps11, Snord35b, Rpl13a, Gm45713, Flt3l, Pih1d1, Aldh16a1, Tead2, Lin7b, Snrnp70, Ntf5, Ruvbl2, Bcat2, Fut1, Fut2b, Dbp,
ENSMUSG00000003271, Cyth2, Gm45444, Tmem143, Syngr4, Emp3, Odad1, Myod1, Tph1, Gm5331, Misfa, Gm2788, Nav2, Ano5, Gm29296, Gas2, Siglech, Tubgcp5, Mir344, Mir344g, A330076H08Rik, Mkrn3, Peg12, Gm27252, Klf13,
Mtmr10, Gm45212, Tars3, Tm2d3, 1810008I18Rik, Selenos, Chsy1, Gm10974, Gm44753, Asb7, Lins1, Adamts17, Lysmd4, 1700112J16Rik, Mef2a, ENSMUSG00000109329, Synm, 4833412C05Rik, Igf1r, Pgpep1l, ENSMUSG00000086628, Arrdc4, B130024G19Rik, ENSMUSG00000108427, ENSMUSG00000108778,
Gm44645, Gm44553, Gm7580, Slco3a1, Akap13, Gm44835, ENSMUSG00000087896, Isg20, Gm44815, Mfge8, Abhd2, ENSMUSG00000108387, Gm45170, Kif7, Pex11a, Wdr93, Gm44974, Anpep, Ap3s2, ENSMUSG00000097699, Arpin, Zfp710, Gm44951, Gm45203, Idh2,
Sema4b, Rccd1, Fes, Furin, Gm44851, Blm, Gm44931, Gm15880, Iqgap1, Zfp592, Gm44967, Pde8a, Ramac, ENSMUSG00000089111, Gm20744, Adamtsl3, ENSMUSG00000030636, A530021J07Rik, ENSMUSG00000108861, Gm44723, Tmc3, Stard5, Gm16638, Gm39043, Cemip,
Abhd17c, ENSMUSG00000097016, ENSMUSG00000109341, Gm44928, Fah, Or6f1, Or14a257, Gm44704, Prss23, Hikeshi, E230029C05Rik, Ccdc83, Tmem126a, Gm44907, Tmem126b, Dlg2, Rab30, ENSMUSG00000074024, Gm26862, Gm15413, Gm15416, Usp35, Kctd21, Aamdc, Aqp11,
Myo7a, Omp, Capn5, ENSMUSG00000097749, Tsku, Gm44507, Emsy, Thap12, ENSMUSG00000086477, Dgat2, Gm18943, Map6, Serpinh1, Snord15b, Gm15635, ENSMUSG00000109002, ENSMUSG00000108985, Chrdl2, Pgm2l1, Gm34821, Rab6a, Mrpl48, P2ry2, ENSMUSG00000109171, Gm47324,
Atg16l2, Arap1, Gm45837, ENSMUSG00000110195, ENSMUSG00000110301, Clpb, ENSMUSG00000073985, Inppl1, Numa1, Xntrpc, Rnf121, Xndc1, Art5, Trim21, Or52i2, Trim68, Gm45527, Trim12c, Cavin3, Gm45667, Arfip2, ENSMUSG00000089847, Gm45799, Dnhd1, ENSMUSG00000109107,
Dennd2b, 4930431P19Rik, Zfp143, ENSMUSG00000073867, Sbf2, Irag1, Eif4g2, Zbed5-ps, ENSMUSG00000109808, Galnt18, Mical2, Parva, ENSMUSG00000106046, Btbd10, Gm45614, Rras2, Pde3b, 4933406I18Rik, Gm15500, Insc, Sox6, Plekha7, Pik3c2a, ENSMUSG00000108461, ENSMUSG00000084492,
Syt17, Gm44652, B230311B06Rik, Gm45236, Ldaf1, ENSMUSG00000109445, Uqcrc2, Pdzd9, ENSMUSG00000108935, Eef2k, ENSMUSG00000053081, Usp31, Scnn1g, Gga2, Ubfd1, Ears2, Gm44985, Prkcb, Gm45846, Slc5a11, Il4ra, Xpo6, Spns1, Nupr1, Mapk3,
Ypel3, ENSMUSG00000055323, Tlcd3b, Tmem219, Sez6l2, Asphd1, Cdipt, Cdiptos, Mvp, Pagr1a, Pagr1b, Zfp553, Dctpp1, Itgal, Zfp764l1, Prr14, Srcap, 1700008J07Rik, Gm39090, Bcl7c, Mir762, Fbxl19, Orai3, Setd1a, Hsd3b7,
Zfp668, Zfp646, Gm21974, Vkorc1, Bckdk, Kat8, Prss36, Trim72, ENSMUSG00000087530, Zfp696, ENSMUSG00000108608, Tial1, Gm32816, ENSMUSG00000108614, Inpp5f, Ate1, Nsmce4a, Tacc2, Plekha1, ENSMUSG00000086108, Htra1, Acadsb, Ikzf5, Hmx2, Fam53b,
Ctbp2, Fgfr2, Uros, Bccip, Dhx32, Fank1, Adam12, Gm45499, Glrx3, Lrrc27, Stk32c, Gm45328, Pwwp2b, ENSMUSG00000110115, Inpp5a, Cfap46, Fuom, Echs1, Or6ae1, Or6f2, Scart2, Or13a19, Or12j3, Or13a24, Or13a18,
Scgb1c1, C330022C24Rik, Bet1l, Ric8a, Gm45785, Gm45717, Ifitm2, Rnh1, Rassf7, Mir210, Irf7, Tmem80, Deaf1, Taldo1, Slc25a22, Pnpla2, Cd151, Gm10575, Tspan4, Chid1, Ap2a2, Gm16982, ENSMUSG00000109592, Krtap5-25, Krtap5-1,
Krtap5-4, Tnni2, Lsp1, Tnnt3, Mrpl23, Tspan32os, Gm38321, Kcnq1ot1, Osbpl5, Mrgpre, Dhcr7, Gm44930, LTO1, Bc1, Tpcn2, Mrgprf, Arhgef18, Zfp358, Stxbp2, Lrrc8e, Snapc2, Shcbp1, Gm2734, Gm44910, Mir7654,
Arglu1, Gm39127, Gm44761, ENSMUSG00000095279, Lig4, Abhd13, Gm32540, Col4a1, Col4a2, ENSMUSG00000084783, Naxd, Ing1, Ankrd10, Mir7238, ENSMUSG00000109623, Arhgef7, Mcf2l, Gm17022, Cul4a, Pcid2, Adprhl1, Slc9d1, Dcun1d2, ENSMUSG00000107742, Upf3a,
Champ1, Coprs, Erich1, ENSMUSG00000074461, Cln8, ENSMUSG00000110530, ENSMUSG00000110574, ENSMUSG00000097042, Plat, Kat6a, Ank1, Mir486, Mir3107, Gins4, Golga7, Gm45412, Sfrp1, Adam18, Tacc1, ENSMUSG00000110110, Nsd3, Ash2l, Hgsnat, Thap1, ENSMUSG00000110351,
2310008N11Rik, ENSMUSG00000109603, Erlin2, Brf2, Eif4ebp1, Nrg1, Purg, Leprotl1, Gm45349, Dusp4, Ppp1r3b, Gm45469, Eri1, Cldn23, Prag1, Gm38414, ENSMUSG00000110116, ENSMUSG00000110321, Lonrf1, Dlc1, AI429214, Pdgfrl, Mtus1, Pcm1, Asah1,
Frg1, Fat1, ENSMUSG00000110409, Mtnr1a, Sorbs2, Pdlim3, Lrp2bp, Ankrd37, Gm8575, Helt, Acsl1, Casp3, Primpol, Enpp6, Stox2, Ing2, ENSMUSG00000074357, Wwc2, Tenm3, Neil3, Asb5, Wdr17, Gm45540, ENSMUSG00000109697, Gm25379,
ENSMUSG00000110419, Galntl6, BC030500, Mfap3l, ENSMUSG00000109930, Gm16178, Sh3rf1, Palld, Msmo1, Klhl2, Gm45242, ENSMUSG00000083905, Gm32568, Gm24677, Psd3, Gm22018, 1700125H03Rik, Csgalnact1, Ints10, Lzts1, Zfp963, Gmip, Gatad2a, Tm6sf2, Hapln4,
Gm25906, Nr2c2ap, Borcs8, Rfxank, ENSMUSG00000079033, Armc6, Sugp2, Crtc1, Kxd1, Ell, Gm45546, Pgpep1, Lsm4, ENSMUSG00000080058, Iqcn, Ifi30, ENSMUSG00000110575, Pik3r2, ENSMUSG00000100691, Myo9b, Haus8, Use1, Ocel1, Nr2f6, Ankle1,
Abhd8, Mrpl34, Gtpbp3, Gm7850, Pgls, ENSMUSG00000110569, Zfp882, Tpm4, Hmgn2-ps, Calr3, 1700030K09Rik, Cherp, Tmem38a, Smim7, Nwd1, F2rl3, Large1, Hmox1, Mcm5, Tmem184c, Lsm6, Otud4, ENSMUSG00000094594, Anapc10, Abce1,
Smarca5, Gm4891, Gm27048, Il15, Tbc1d9, Elmod2, Tecr, ENSMUSG00000110580, Dnajb1, Pkn1, Ddx39a, Gm45778, Adgrl1, Prkaca, Brme1, Cc2d1a, Gm37352, Mir27a, Mir24-2, Mir23a, Gm26532, Mir3074-2, Mri1, Nfix, Calr,
ENSMUSG00000087685, Junb, Best2, Trir, Dhps, Cks1brt, Mylk3, 4921524J17Rik, 1700051O22Rik, Gpt2, Itfg1, Phkb, Lonp2, Siah1a, ENSMUSG00000074178, ENSMUSG00000098534, Adcy7, Gm45497, Nod2, Gm19935, Chd9, Gm45640, Rbl2, Mmp2, Gm45873,
Bbs2, Mt3, Mt2, Gm45774, Nup93, Gm15889, Herpud1, Gm15890, Nlrc5, ENSMUSG00000097194, ENSMUSG00000110708, Polr2c, Dok4, Adgrg1, Katnb1, Gm45758, Kifc3, Gm31224, Gm31036, Usb1, Zfp319, Mmp15, Cnot1, 4930513N10Rik, Got2,
Cdh11, 1600027J07Rik, Gm8748, Gm29682, Bean1, Gm10631, Gm45892, Gm45887, Cklf, ENSMUSG00000110642, Cmtm4, Pdp2, Rrad, Gm33023, Ces4a, ENSMUSG00000099465, Phaf1, B3gnt9, Nol3, Elmo3, Fhod1, Slc9a5, Tppp3, Zdhhc1, Hsd11b2,
Cenpt, Nutf2, ENSMUSG00000110586, Nrn1l, Psmb10, Mir7074, Pla2g15, Nqo1, Nob1, Dhodh, Zfp821, St3gal2, Rfwd3, Mir1957b, Znrf1, Ctrb1, Mir7076, Bcar1, Tmem170, Tmem231, Gabarapl2, Adat1, Mon1b, Wwox, Gm16118,
Maf, Cmc2, Cenpn, Atmin, Mlycd, Gm45747, Crispld2, 6430548M08Rik, Cibar2, A330074K22Rik, Gse1, Gm26971, 1700016A09Rik, Cox4i1, Emc8, Gm27021, Foxc2, Fbxo31, Map1lc3b, Ca5a, Zfp469, Mvd, Trappc2l, Galns, Acsf3,
Gm39271, Ankrd11, Sult5a1, Dpep1, Cdk10, Gm38092, Def8, ENSMUSG00000088233, Afg3l1, Dbndd1, 6030466F02Rik, Rab4a, Ccsap, Abcb10, Taf5l, Pgbd5, Cog2, 2310022B05Rik, Arv1, Ttc13, Sprtn, Exoc8, Gm16237, Tarbp1, Gm45805,
Pard3, ENSMUSG00000110562, Gm45746, Gm32856, ENSMUSG00000098373, Alkbh8, Cwf19l2, Gria4, Dcun1d5, Dync2h1, Mmp10, Mir5618, Birc3, Gm47535, Amotl1, ENSMUSG00000082564, Fut4, Mre11a, Ankrd49, Med17, Gm5119, Slc36a4, Zfp846, Col5a3, Gm24067,
Gm23008, S1pr2, Mir1900, Gm47079, Tyk2, Kri1, Slc44a2, Gm39302, Qtrt1, Gm16853, Mir199a-1, Tmed1, Yipf2, Timm29, Smarca4, Kank2, Rab3d, Ccdc159, Tmem205, Plppr2, Epor, Rgl3, Elof1, Zfp599, Gm39307,
Zfp810, Rp9, Dpy19l1, Gm47772, Gm48256, Herpud2, Gm29642, Vps26b, Ncapd3, Igsf9b, Gm48858, Snx19, ENSMUSG00000111109, Prdm10, 4930517E14Rik, Ets1, Gm27240, Gm47785, Dcps, Tirap, Rpusd4, Sir2l1, ENSMUSG00000111059, ENSMUSG00000103259, Cdon,
Gm25630, Pus3, Hyls1, Pate2, Chek1, Ei24, Fez1, Pknox2, Tmem218, Slc37a2, Gm48081, Robo3, Msantd2, Tbrg1, ENSMUSG00000111504, Clmp, Hspa8, Gm48710, Mir100hg, ENSMUSG00000111462, Mir125b-1, Gm28119, Sorl1, 4930546K05Rik, Sc5d,
ENSMUSG00000087456, Pou2f3, D630033O11Rik, A030010E16Rik, Nectin1, ENSMUSG00000111283, Gm47345, Gm30373, ENSMUSG00000111415, Rnf26, Gm26737, Hinfp, Dpagt1, H2ax, ENSMUSG00000105072, Gm48853, Hyou1, ENSMUSG00000111088, Upk2, Gm47204, Bcl9l, Phldb1, Gm24166, Ift46, Tmem25,
Gm48702, Kmt2a, ENSMUSG00000110773, Atp5mg, ENSMUSG00000111082, Mpzl3, Gm48840, Gm47596, Cep164, Bace1, Pcsk7, Rnf214, A830035O19Rik, Sidt2, Bud13, Nxpe4, Nnmt, Usp28, Tmprss5, Ankk1, Ttc12, Ncam1, Il18, Dixdc1, Cryab,
Hspb2, Gm32742, 2010007H06Rik, Pou2af3, Zc3h12c, Poglut3, Npat, Atm, Sh2d7, Idh3a, Chrnb4, Ube2q2, Pstpip1, Gm47175, Gm47176, Snx33, Imp3, Snupn, ENSMUSG00000074284, Neil1, Prmt2ip, Scamp5, Ulk3, Csk, Arid3b,
Sema7a, Islr, Cd276, ENSMUSG00000103486, Adpgk, Arih1, Celf6, Pkm, Gm49759, Gm49334, Gm17853, ENSMUSG00000095956, Uaca, ENSMUSG00000052143, ENSMUSG00000111033, ENSMUSG00000088743, Fem1b, Cln6, Calml4, Gm10653, Pias1, Map2k5, 2300009A05Rik, Gm16759, Gm25995,
Gm6257, Lctl, Map2k1, Dennd4a, Gm47350, Parp16, ENSMUSG00000095738, Cilp, Clpx, Spg21, Plekho2, Rbpms2, Zfp609, Trip4, Snx22, Fbxl22, Usp3, Tpm1, Gm22145, Mir190a, C2cd4a, Vps13c, Rora, Anxa2, Mir3109,
Gm47233, Gm48124, Tcf12, Gm37663, Gm7863, Gm25163, Zfp280d, Gm27253, 4930509E16Rik, Rfx7, Nedd4, Prtg, Ccpg1, Pierce2, Unc13c, Atosa, Gnb5, Gm5366, Leo1, Tmod3, Gm37871, Hmgcll1, Gm26903, Sack1b, Gm21013,
Cilk1, ENSMUSG00000065037, C920006O11Rik, Mto1, Gm17324, Eef1a1, Gm47430, Slc17a5, Gm47499, Gm47501, ENSMUSG00000111336, ENSMUSG00000111492, Col12a1, Cdc50a, 4930429F24Rik, Filip1, ENSMUSG00000111827, Htr1b, Irak1bp1, ENSMUSG00000111820, Elovl4, Ttk, Gm48820, Tent5a, Ibtk,
ENSMUSG00000103715, Tpbg, ENSMUSG00000056031, Tbx18, Gm9541, Gm28231, Zfp949, Gm10634, Mthfsl, Gm47410, Tmed3, Morf4l1, Adamts7, ENSMUSG00000100341, Plscr4, Plod2, B430319G15Rik, 4933400C23Rik, Gm24200, Gm5370, Dipk2a, Gm29395, Slc9a9, Gm16262, Gm37805,
ENSMUSG00000065346, Xrn1, ENSMUSG00000097777, Tfdp2, ENSMUSG00000056418, Gm50488, ENSMUSG00000101615, Zbtb38, Spsb4, ENSMUSG00000104167, Gm37637, Cep70, Gm38327, Gm28087, Dzip1l, Nck1, Stag1, Pccb, Gm37962, Ppp2r3a, ENSMUSG00000101001, Gm28979, ENSMUSG00000099491, Amotl2, Gm36958,
ENSMUSG00000084539, Gm47328, Uba5, Acad11, Ackr4, Gm47000, Nudt16, Poc1a, Dusp7, Pcbp4, Gm28959, Parp3, Rrp9, Manf, ENSMUSG00000090207, Gm23595, Zmynd10, Rassf1, Hyal2, Gm9917, Naa80, Ifrd2, Gm16343, ENSMUSG00000102324, Gm23856,
Mst1r, Uba7, Gm20661, Inka1, ENSMUSG00000088955, Cdhr4, Gmppb, Gpx1, Klhdc8b, Usp19, Ndufaf3, ENSMUSG00000092915, ENSMUSG00000103103, Mir191, Mir425, Gm24259, Slc26a6, Gm37284, Col7a1, Gm38004, Shisa5, ENSMUSG00000025646, Map4, ENSMUSG00000098956, Dhx30,
Gm23377, Smarcc1, Elp6, Ptpn23, Nradd, Nbeal2, Myl3, Ccrl2, Rp31-ps19, Lrrfip2, Mlh1, Epm2aip1, 4930545L08Rik, Arpp21, Gm7183, Clasp2, Ubp1, Fbxl2, Glb1, Tmppe, Cnot10, Gm7780, Cmtm7, Osbpl10, Tgfbr2,
Gm31410, Rbms3, Gm17396, Gm33460, Dlec1, Acaa1b, Scn5a, Csrnp1, ENSMUSG00000111639, Xirp1, Slc25a38, Rpl14, 5830454E08Rik, ENSMUSG00000110730, Gm17157, Ulk4, ENSMUSG00000110863, Trak1, Gm47092, Sec22c, Nktr, Zbtb47, ENSMUSG00000097820, Klhl40, Gm47108,
Gm47111, Pomgnt2, ENSMUSG00000111873, Ano10, Gm26797, Gm47128, Gm35454, Gm47159, Clec3b, Tmem158, Gm17020, Fyco1, Ppp2r3d, Gm14379, Plp2, Tfe3, Otud5, Pim2, Pqbp1, Timm17b, ENSMUSG00000088211, Wdr13, Tbc1d25, Srpx, Atp6ap2,
Med14, Gm14634, Usp9x, Ddx3x, Fundc1, Kdm6a, Chst7, Ndufb11, Rbm10, Syn1, Gm5124, Slc25a5, Snora69, Rpl39, Zbtb33, Stag2, Gm37564, Xpnpep2, Zdhhc9, Enox2, Igsf1, Mbnl3, Hs6st2, Plac1, Pabir2,
Mospd1, Zfp449, Slc9a6, Htatsf1, Arhgef6, Zic3, Fgf13, Aff2, Tmem185a, Mtm1, Cd99l2, Hmgb3, Vma21, Zfp185, F8a, Bgn, Srpk3, Idh3g, Ssr4, L1cam, Irak1, Mir718, Mir5132, Mecp2, Opn1mw,
Tafazzin, Dnase1l1, Gdi1, Plxna3, Lage3, ENSMUSG00000015290, Ikbkg, Fam3a, Gab3, F8, Fundc2, Mtcp1, Brcc3, Cmc4, Vbp1, Dxz4, Pls3, Gm14748, Prrg1, Cfap47, Dmd, Gm6964, Pcyt1b, Pdk3, Klhl15,
Gm53011, Maged1, ENSMUSG00000081796, Gspt2, Spin4, Arhgef9, ENSMUSG00000083789, Gm14807, Amer1, Asb12, Msn, Gpr165, Eda2r, ENSMUSG00000081397, Ophn1, Efnb1, ENSMUSG00000085314, Gm14902, Dlg3, Nono, Gm6184, Cited1, Gm14858, Hdac8, Nap1l2,
Gm19200, Gm14848, ENSMUSG00000098262, Jpx, ENSMUSG00000099189, Gm14860, Ftx, ENSMUSG00000099126, Zcchc13, Uprt, Zdhhc15, Magt1, Atp7a, Pgk1, Cysltr1, Tbx22, ENSMUSG00000093916, 5730416F02Rik, Hmgn5, Sh3bgrl, ENSMUSG00000083210, Rps6ka6, Cldn34c1, Diaph2, Pcdh19
